Gene list: Reye syndrome
Species: Homo sapiens
Database: Enrichr library Rare Diseases GeneRIF ARCHS4 Predictions
Set type: genes associated with a disease
Resource: https://www.ncbi.nlm.nih.gov/gene/about-generif

Genes (200):
ABCG8 ABHD14B ABHD2 ACAA1 ACADS ACADVL ACOX1 ACOX2 ACSM5 ACSS2 ACY1 ADAM15 ADH1C ADI1 ADIPOR2 AFG3L2 AGPAT3 AK2 AKR1C3 AKT1 ALDH18A1 ALDH4A1 ANXA11 ANXA9 AP1B1
APH1A ARFGEF2 ARHGEF16 ASL ASS1 BLTP2 C6 C8A CALR CANT1 CAPN1 CAT CCDC47 CDH1 CEBPA CERS2 CES2 CHPT1 CLUH CMBL COPG1 CORO1B CPB2 CPT1A CSDE1
CYB561 CYC1 CYP2C18 CYP2C9 CYP2J2 CYP4F12 CYP4F2 DDI2 DIAPH1 DLST DNM2 EIF3B EIF4B EIF4G1 EIF4H ENTPD5 EPHX1 EPN3 ERBB3 ERGIC1 ESRP2 ESRRA ESYT1 ESYT2 ETFA
F9 FAM120A FKBP4 FLII GANAB GCN1 GLUD1 GPT GRAMD4 GRHL2 GSR GUCD1 GUSB H6PD HADHA HADHB HAO1 HDAC1 HDGF HDLBP HP IARS2 IDH2 INPPL1 IRAK1
ISOC2 ITIH1 ITIH4 KRT8 LDHD LPCAT3 LRP5 LRRC59 MACROH2A1 MAF1 MAOA MAT1A MBTPS1 MCCC2 MFN2 MGAT4B MLEC MOGS MTARC2 MTND4P20 MYO1C NAPRT NHERF1 NHSL3 NOP14
NOP9 NR1H4 NR1I2 NUP210 OGDH OTC P4HB PAH PARP4 PCK1 PCK2 PCYT2 PDCD6IP PIEZO1 PLG POLDIP2 POR PRPF19 PRR15L PTPA RAB1B RAD23B REPIN1 RETSAT RNPEP
RPN1 RXRA SACK1H SDF4 SDHA SEC16A SEC16B SEC61A1 SEPHS2 SETD7 SHMT1 SLC22A1 SLC25A10 SLC26A1 SLC27A2 SLC2A2 SLC4A2 SLC9A2 SLCO1B1 SMARCD2 SMG5 SND1 SORD SOWAHB SPINT1
SPR SRPRA ST14 ST3GAL1 STARD10 STBD1 SUCLG2 SUPT6H SURF4 SYNGR2 TBC1D9B TFR2 THEM6 TKFC TMBIM6 TMEM164 TMT1A TSKU TST UBE3C UGT2B7 USP32 XBP1 ZBTB42 ZDHHC5
